Organism: Homo sapiens
Source: miEAA, NPInter precursor

microRNAs (12):
hsa-mir-107 hsa-mir-148a hsa-mir-148b hsa-mir-181c hsa-mir-194-2 hsa-mir-206 hsa-mir-24-1 hsa-mir-30c-1 hsa-mir-320a hsa-mir-448 hsa-mir-451a hsa-mir-6838

microRNA set: NONHSAG003287
